# neurodevelopmental disorder with cataracts, poor growth, and dysmorphic facies

Organism: Mus musculus
Source: Alliance of Genome Resources disease annotations
Evidence codes: IEA electronic annotation

A syndrome that is characterized by impaired intellectual development with absent language and short stature and that has material basis in homozygous mutation in the INTS1 gene on chromosome 7p22.

Associated genes (1):
- Ints1 (integrator complex subunit 1): implicated via orthology, IEA based on INTS1 (Hsa), ints1 (Dre)

Identifier: DOID:0070346
Synonyms: INTS1-RELATED CONDITION; NDCAGF
Parent terms: is a syndrome; is a cataract; is a Facies; is a Neurodevelopmental Disorders; is a Growth Disorders
